Millerozyma farinosa: curated Gene Ontology annotations
Source: UniProt-GOA
Evidence codes: EXP inferred from experiment; IDA direct assay; ISS sequence or structural similarity

killing of cells of another organism (biological process, GO:0031640)
- SMK1 (Salt-mediated killer protoxin 1): involved in, IDA PMID:8300637

toxin activity (molecular function, GO:0090729)
- SMK1: enables, IDA (happens during response to acidic pH) in interaction with taxon 4932 PMID:8300637

toxin sequestering activity (molecular function, GO:0097351)
- SMK1: enables, EXP PMID:9089808

endoplasmic reticulum membrane (cellular component, GO:0005789)
- GUP1 (Membrane-bound O-acyltransferase GUP1): located in, ISS

extracellular region (cellular component, GO:0005576)
- SMK1: located in, IDA PMID:8300637

mitochondrial membrane (cellular component, GO:0031966)
- GUP1: located in, ISS

nucleus (cellular component, GO:0005634)
- CSE4 (Histone H3-like centromeric protein CSE4): located in, ISS

plasma membrane (cellular component, GO:0005886)
- GUP1: located in, ISS

protein-containing complex (cellular component, GO:0032991)
- SMK1: part of, IDA PMID:8300637
